Phenotype: resistance to chemicals: decreased (miltefosine)
Species: Candida albicans SC5314
Database: Candida Genome Database phenotype annotations
Parent terms: is a resistance to chemicals: decreased

Genes whose perturbation gives this phenotype (7):
- GPC1: null, homozygous diploid, classical genetics PMID:38072057
- FTR1 (high-affinity iron permease): null, homozygous diploid, classical genetics, l PMID:40589096
- PEX8 (Pex8p): null, homozygous diploid, classical genetics PMID:37072087
- ZNC1 (Znc1p): null, homozygous diploid, classical genetics PMID:38860767
- TAC1 (Tac1p): null, homozygous diploid, classical genetics PMID:38860767
- CCC2 (Cu(2+)-transporting P-type ATPase): null, homozygous diploid, classical genetics, l PMID:40589096
- RTA3 (Rta3p): null, homozygous diploid, classical genetics PMID:41914745; null, homozygous diploid, classical genetics PMID:28745020; null, homozygous diploid, classical genetics PMID:38860767
